# bioactivation

Organism: Homo sapiens
Source: Harmonizome dataset GeneRIF Biological Term Annotations
Set type: biological term
Association: gene-biological term associations from literature-supported statements describing functions of genes
Measurement: association by literature curation

Genes (17):
- ALDH1A1 (aldehyde dehydrogenase 1 family member A1)
- ALDH2 (aldehyde dehydrogenase 2 family member)
- CES1 (carboxylesterase 1)
- CYP1A1 (cytochrome P450 family 1 subfamily A member 1)
- CYP1A2 (cytochrome P450 family 1 subfamily A member 2)
- CYP2A
- CYP2A13 (cytochrome P450 family 2 subfamily A member 13)
- CYP2C19 (cytochrome P450 family 2 subfamily C member 19)
- CYP2C9 (cytochrome P450 family 2 subfamily C member 9)
- CYP3A4 (cytochrome P450 family 3 subfamily A member 4)
- CYP3A5 (cytochrome P450 family 3 subfamily A member 5)
- GSTA2 (glutathione S-transferase alpha 2)
- HMOX1 (heme oxygenase 1)
- PON1 (paraoxonase 1)
- PTGS1 (prostaglandin-endoperoxide synthase 1)
- TGFB1 (transforming growth factor beta 1)
- UGT1A10 (UDP glucuronosyltransferase family 1 member A10)
